Prolonged bleeding following procedure
Homo sapiens, Human Phenotype Ontology gene annotations

Prolonged or protracted bleeding following an invasive procedure or intervention.

Identifier: HP:0011890
Parent terms: is a Abnormal bleeding
Child terms with annotated genes: Prolonged bleeding after surgery (23); Prolonged bleeding after dental extraction (29); Post-partum hemorrhage (19); Prolonged bleeding following circumcision (15)

Genes with this phenotype in their diseases (7):
- F2 (coagulation factor II, thrombin): Congenital factor II deficiency (ORPHA:325, occasional)
- F5 (coagulation factor V): Congenital factor V deficiency (ORPHA:326, occasional)
- F8 (coagulation factor VIII): Bleeding disorder in hemophilia A carriers (ORPHA:177926, frequent)
- GFI1B (growth factor independent 1B transcriptional repressor): platelet-type bleeding disorder 17 (OMIM:187900, 8/8)
- GGCX (gamma-glutamyl carboxylase): Hereditary combined deficiency of vitamin K-dependent clotting factors (ORPHA:98434, occasional)
- SLC37A4 (solute carrier family 37 member 4): Glycogen storage disease due to glucose-6-phosphatase deficiency type Ib (ORPHA:79259, occasional)
- VKORC1 (vitamin K epoxide reductase complex subunit 1): Hereditary combined deficiency of vitamin K-dependent clotting factors (ORPHA:98434, occasional)

Further genes annotated to more specific terms (34):
- ACTN1 (actinin alpha 1)
- ANO6 (anoctamin 6)
- APOLD1 (apolipoprotein L domain containing 1)
- COL3A1 (collagen type III alpha 1 chain)
- DIAPH1 (diaphanous related formin 1)
- DTNBP1 (dystrobrevin binding protein 1)
- F10 (coagulation factor X)
- F11 (coagulation factor XI)
- F13A1 (coagulation factor XIII A chain)
- F13B (coagulation factor XIII B chain)
- F7 (coagulation factor VII)
- FGA (fibrinogen alpha chain)
- FGB (fibrinogen beta chain)
- FGG (fibrinogen gamma chain)
- GP1BA (glycoprotein Ib platelet subunit alpha)
- GP1BB (glycoprotein Ib platelet subunit beta)
- GP9 (glycoprotein IX platelet)
- IKZF5 (IKAROS family zinc finger 5)
- ITGA2B (integrin subunit alpha 2b)
- ITGB3 (integrin subunit beta 3)
- KIF23 (kinesin family member 23)
- LMAN1 (lectin, mannose binding 1)
- MCFD2 (multiple coagulation factor deficiency 2, ER cargo receptor complex subunit)
- P2RY12 (purinergic receptor P2Y12)
- RACGAP1 (Rac GTPase activating protein 1)
- RASGRP2 (RAS guanyl releasing protein 2)
- RBM8A (RNA binding motif protein 8A)
- SERPINE1 (serpin family E member 1)
- TNXB (tenascin XB)
- TPM4 (tropomyosin 4)
- TRPM7 (transient receptor potential cation channel subfamily M member 7)
- TUBA8 (tubulin alpha 8)
- TUBB1 (tubulin beta 1 class VI)
- VWF (von Willebrand factor)
